GO Biological Process Annotations 2025
Organism: Homo sapiens
Source: Harmonizome
curated annotations of genes with biological processes

## carnitine biosynthetic process
The chemical reactions and pathways resulting in the formation of carnitine (hydroxy-trimethyl aminobutyric acid), a compound that participates in the transfer of acyl groups across the inner mitochondrial membrane. (Gene Ontology, GO_0045329)
Genes: ACADM, ALDH9A1, BBOX1, SHMT1, TMLHE

## cellular response to temperature stimulus
Any process that results in a change in state or activity of a cell (in terms of movement, secretion, enzyme production, gene expression, etc.) as a result of a temperature stimulus. (Gene Ontology, GO_0071502)
Genes: KCNK4, TRPM2

## stereocilium bundle organization
Genes: EMX2, GPR156

## mitochondrial mRNA catabolic process
The chemical reactions and pathways resulting in the breakdown of mRNA transcribed from the mitochondrial genome and occurring in the mitochondrion. (Gene Ontology, GO_0000958)
Genes: PDE12, PNPT1, SUPV3L1

## membrane raft localization
Any process in which membrane rafts are transported to, or maintained in, a specific location. Membrane rafts are small (10-200 nm), heterogeneous, highly dynamic, sterol- and sphingolipid-enriched membrane domains that compartmentalize cellular processes. (Gene Ontology, GO_0051665)
Genes: NAXE, RALA, SPNS1, YJEFN3

## cytoplasmic microtubule depolymerization
The removal of tubulin heterodimers from one or both ends of a cytoplasmic microtubule. (Gene Ontology, GO_0010938)
Genes: KIF19

## nitrobenzene metabolic process
The chemical reactions and pathways involving nitrobenzene (nitrobenzol), a derivative of benzene with an NO2 group attached to the ring. It is a yellow aromatic liquid used in perfumery and manufactured in large quantities in the preparation of aniline. (Gene Ontology, GO_0018916)
Genes: GSTM1, GSTM2, GSTM3

## flavone metabolic process
The chemical reactions and pathways involving flavones, a class of pigmented plant compounds based on 2-phenyl-4H-1-benzopyran-4-one (2-phenylchromone). (Gene Ontology, GO_0051552)
Genes: UGT1A1, UGT1A10, UGT1A7, UGT1A8, UGT1A9

## olfactory nerve development
The process whose specific outcome is the progression of the olfactory nerve over time, from its formation to the mature structure. The olfactory nerve is a collection of sensory nerve rootlets that extend down from the olfactory bulb to the olfactory mucosa of the upper parts of the nasal cavity. This nerve conducts odor information to the brainstem. (Gene Ontology, GO_0021553)
Genes: CNGB1, SALL1, SLC24A4

## cap-dependent translational initiation
Genes: EIF3D, EIF4G1, MIF4GD, NCBP1, NCBP2, SLBP

## maintenance of DNA repeat elements
Any process involved in sustaining the fidelity and copy number of DNA repeat elements. (Gene Ontology, GO_0043570)
Genes: AXIN2, MSH2, MSH3, MSH6, RMI2, TCF7L2

## DNA replication-dependent chromatin disassembly
Genes: ING4, ING5, KAT7

## microvillar actin bundle assembly
Genes: ESPN

## positive regulation of primary miRNA processing
Genes: BMP4, TGFB1

## endothelial cell-cell adhesion
The attachment of an endothelial cell to another endothelial cell via adhesion molecules. (Gene Ontology, GO_0071603)
Genes: CCN3, JUP, THBS4

## snRNA transport
The directed movement of snRNA, small nuclear ribonucleic acid, into, out of or within a cell, or between cells, by means of some agent such as a transporter or pore. (Gene Ontology, GO_0051030)
Genes: NCBP1, NCBP2, NCBP3, PHAX, RAN

## modification of postsynaptic structure
Genes: SPTB

## negative regulation of primary miRNA processing
Genes: IL6, LIN28B, STAT3

## intracellular mRNA localization
Any process in which mRNA is transported to, or maintained in, a specific location within the cell. (Gene Ontology, GO_0008298)
Genes: BICD1, MEX3D, QKI, STAU1, STAU2, ZNF385A

## post-embryonic eye morphogenesis
The process, occurring after embryonic development, by which the anatomical structures of the eye are generated and organized. The eye is the organ of sight. (Gene Ontology, GO_0048050)
Genes: EFEMP1, FBN1, MFAP2

## vacuolar protein processing
Genes: LGMN, TMEM208

## olfactory bulb interneuron development
The process whose specific outcome is the progression of an interneuron residing in the olfactory bulb, from its initial commitment, to the fully functional differentiated cell. (Gene Ontology, GO_0021891)
Genes: ROBO2, WNT5A

## negative regulation of RNA binding
Genes: GEMIN2

## signal complex assembly
The aggregation, arrangement and bonding together of a set of components to form a complex capable of relaying a signal within a cell. (Gene Ontology, GO_0007172)
Genes: CD3E, MAPK8IP2, NCK1, NCK2, PXDN, SRC

## regulation of mRNA binding
Any process that modulates the frequency, rate or extent of mRNA binding. (Gene Ontology, GO_1902415)
Genes: EIF3C, EIF3D, EIF3E

## lactate biosynthetic process
The chemical reactions and pathways resulting in the formation of lactate, the anion of lactic acid. (Gene Ontology, GO_0019249)
Genes: PARK7, PER2

## nuclear polyadenylation-dependent antisense transcript catabolic process
Genes: EXOSC10

## olfactory placode morphogenesis
Genes: PROX1, SIX4

## pre-mRNA catabolic process
The chemical reactions and pathways resulting in the breakdown of the unspliced pre-mRNA (pre-messenger RNA). (Gene Ontology, GO_1990261)
Genes: ZPR1

## molybdopterin cofactor metabolic process
The chemical reactions and pathways involving the molybdopterin cofactor (Moco), essential for the catalytic activity of some enzymes, e.g. sulfite oxidase, xanthine dehydrogenase, and aldehyde oxidase. The cofactor consists of a mononuclear molybdenum (Mo-molybdopterin) or tungsten ion (W-molybdopterin) coordinated by one or two molybdopterin ligands. (Gene Ontology, GO_0043545)
Genes: GPHN, MOCOS, MOCS2, MOCS3, NFS1

